Gene set: glioneuronal
Species: Homo sapiens
Database: Harmonizome dataset GeneRIF Biological Term Annotations
Set type: biological term
Association: gene-biological term associations from literature-supported statements describing functions of genes
Measurement: association by literature curation

Genes (14):
OLIG2, BRAF, CD34, MAPT, PIK3CA, ATP1B2, MTOR, POMT1, FUT4, FGFR1, DCX, KIAA1549, PROM1, IDH1
